# Fragile X syndrome

Organism: Homo sapiens
Source: Enrichr library Rare Diseases AutoRIF Gene Lists
Set type: genes associated with a disease
Resource: https://amp.pharm.mssm.edu/geneshot/

Genes (105):
ADAR ADO AFF2 AFP AGO1 AGO2 APC APOE APP ARC ARX ATL1 ATM ATR ATXN1 BAD BDNF C9orf72 CA1 CA2 CA3 CARS1 CGGBP1 CHAT CTCF
CYFIP1 CYFIP2 DLG4 DMD DMPK DROSHA EIF4E F8 F9 FGG FMR1 FOS FRY FUS FXR1 FXR2 FYN G6PD GAA GAN GDI1 GFAP GRM5 GSK3B HNRNPA2B1
HPRT1 HTT IDS KIT MAL MAP1B MARCO MBNL1 MDM2 MECP2 MMP9 MPG MSC MSH2 MSH3 MTOR MYC NES NF1 NGF NLGN3 NRF1 NTM OPHN1 PAK1
PGD PIP POLE PRKN PSD PTEN PTPN5 RAC1 RAN REN RHO SHANK1 SHANK3 SLC6A8 SMS SOX2 SP1 SP2 SRC SRI SRY ST14 STS TNR TPM3
TSC1 TSC2 UBE3A USF1 VIP
